GO term: positive regulation of phospholipid biosynthetic process
Species: Drosophila melanogaster
Database: Gene Ontology annotations
Description: Any process that activates or increases the frequency, rate or extent of the chemical reactions and pathways resulting in the formation of phospholipids.
Identifier: GO:0071073
Synonyms: positive regulation of phospholipid anabolism; positive regulation of phospholipid biosynthesis; positive regulation of phospholipid formation; positive regulation of phospholipid synthesis; up regulation of phospholipid biosynthetic process; up-regulation of phospholipid biosynthetic process
Parent terms: is a positive regulation of lipid biosynthetic process; is a regulation of phospholipid biosynthetic process; is a positive regulation of phospholipid metabolic process
Regulates: positively regulates phospholipid biosynthetic process
Child terms with annotated genes: positive regulation of phosphatidylinositol biosynthetic process (2)
Aspect: biological process
Evidence codes: ISS sequence or structural similarity

Genes annotated directly (1):
- elm (ethanol sensitive with low memory): involved in, ISS PMID:30846317

Further genes annotated to more specific terms (2):
- Cds (CDP-diacylglycerol synthase)
- PIP5K59B (Phosphatidylinositol 4-phosphate 5-kinase 59B)
